microRNA set: Gm11197
Species: Mus musculus
Database: miEAA, NPInter precursor

microRNAs (4):
- mmu-mir-148b
- mmu-mir-224
- mmu-mir-152
- mmu-mir-148a
